Organism: Homo sapiens
Source: miEAA, GO Annotations indirect mature

microRNAs (38):
hsa-miR-130b-3p, hsa-miR-149-3p, hsa-miR-150-5p, hsa-miR-17-5p, hsa-miR-199a-3p, hsa-miR-3141, hsa-miR-3943, hsa-miR-4446-3p, hsa-miR-4530, hsa-miR-4660, hsa-miR-4715-3p, hsa-miR-4721, hsa-miR-4722-3p, hsa-miR-4723-5p, hsa-miR-4728-5p, hsa-miR-4767, hsa-miR-500b-3p, hsa-miR-5698, hsa-miR-604, hsa-miR-646, hsa-miR-6727-3p, hsa-miR-6736-3p, hsa-miR-6752-3p, hsa-miR-6785-5p, hsa-miR-6795-5p,
hsa-miR-6801-3p, hsa-miR-6810-3p, hsa-miR-6825-5p, hsa-miR-6829-5p, hsa-miR-6856-3p, hsa-miR-6870-5p, hsa-miR-6883-5p, hsa-miR-6887-5p, hsa-miR-6890-3p, hsa-miR-7-5p, hsa-miR-7111-5p, hsa-miR-873-5p, hsa-miR-93-5p

microRNA set: positive regulation of vesicle transport along microtubule (GO:1901610)
